C75
Homo sapiens, Harmonizome dataset DepMap CRISPR Gene Dependency

Colon Adenocarcinoma cell line (Cancer Dependency Map)

Link: https://depmap.org/portal/cell_line/ACH-001458
Set type: cell line
Association: gene-cell line associations by sensitivity of cell line to gene knockdown
Measurement: relative cell proliferation

Genes (845):
PLD4, MAB21L2, HGFAC, HK3, AHNAK2, MPP4, ANKRD27, SYN1, FNDC5, GABRG3, ENTPD8, TNFAIP2, AGGF1, IGSF1, NDST3, GEM, CCDC185, CSRNP3, ADAMTS16, AMZ1, INA, CRIP1, TIMP1, FOXO4, PCED1A,
TEX35, C16orf54, SOCS6, MAGEE1, PLA2G4A, ZHX2, SATB2, UBR7, CCL22, LRRC32, GALNT10, PHETA2, ADAMTSL3, CCDC159, KRT75, ROBO2, TNFRSF1A, CCR4, ZNF768, TKTL2, KTN1, IFNL3, PCDHAC2, CDX2, ANKH,
NGB, PRRT2, CLRN3, LMBR1, JUP, USP28, FAM186A, ZNF276, FBXL14, CIMAP1D, ANKRD10, EVA1C, ZNF641, ROS1, EPOR, LHPP, DLG4, SLC6A13, ASAH2, CEACAM21, KCNJ14, ANGPT4, SPATA19, TMPRSS6, CAPN11,
N4BP3, HSDL1, SRXN1, PCDHGA11, CHPF2, DNAAF19, MRAS, NBPF3, PADI2, CDKN2B, CASD1, PARP4, SERPINB2, BCL2L14, MPV17L, TRIB1, C1orf174, CRMP1, MAGEB3, GCG, EGFLAM, TOB2, RAET1G, TBC1D32, GSTZ1,
CRYBB1, CERS6, DENND4B, GABRB2, PLEKHM2, FAM194C, CASKIN1, SLC18B1, SPATC1L, CRTAM, DIRAS2, ZNF491, OR14C36, TAOK2, SPINT2, C22orf23, ZNF384, DMBX1, CDCA7, NRCAM, OR2F2, ARHGEF19, GPR158, SKIL, FAM20B,
ADH7, EVI2B, RASL12, H1-8, ARHGAP39, TLCD5, EID2B, ALKBH6, MIPOL1, IGDCC3, ZGPAT, TRIM60, ZNF251, GUF1, FBXO15, CTSD, KEL, TGFB3, NTAN1, ADH6, RNF19B, SYTL2, NUDT14, C10orf90, SLC41A3,
IFNA6, SLCO4A1, SIRPG, UNG, UPF3A, CCNP, MYD88, RNF122, RNF115, ZNF208, TMSB15A, RAP1GAP2, IFT74, LYZL4, PGPEP1, TPBG, PGBD2, IGFL4, SPSB4, HDAC5, TRO, KRT6C, CDK14, CCDC171, RC3H2,
SUSD2, C12orf71, LYPD6B, STRA6, CFAP100, LPAR6, ZNF662, CCDC149, MPZ, FOXN4, PATE3, ZNF100, DOCK11, TREML1, DPP10, LTA, BTNL9, PPARG, DXO, C3orf52, TTC39A, PABIR2, CALY, ERBB4, CLDN23,
PCNX2, SLC37A1, PCGF6, APBA1, CLINT1, STAG3, LTBP2, UBE3C, OPRD1, KDM7A, PRR14, SIGLEC1, SAP30L, GATA5, LCN6, SYN3, NOX4, KCNG1, FADS6, PDE4C, FBXW4, JMJD8, NPC1L1, GCNT4, ANK3,
LCN12, POFUT1, ATP1A3, CALCA, DNAH7, XKRX, TM2D3, PLP2, CFAP96, GNAT2, EXOC3L2, NKX6-1, UPP2, KAT14, HLA-B, MGAT4C, TUBB2A, CCND2, POU5F1, TTLL6, LMNTD2, SLIT1, THAP3, ADAMTSL5, LCN10,
MMRN2, CHRNB4, ADRA2C, OR6C3, PIP5K1B, IL36G, GADD45G, CRABP1, NRG4, SP4, ZNF112, RAP2C, LRIT1, NIPAL3, KLHL30, PCP4L1, CAPSL, ZNRF4, TOX2, CSNK1A1L, LGALS7B, CHRNA5, CATIP, PCDHGA9, PGGHG,
UBR3, GPR27, MVP, GZMA, CRIM1, CRYBA4, STIM1, OR2C3, KLRC2, FUOM, EPHA1, AGXT, THPO, KCNAB1, PNMA6A, DNAJC15, KBTBD2, P4HA2, CYP2C9, HELT, CDNF, ABCC10, WDR45, KRTCAP3, TBC1D10A,
C12orf60, MAP3K21, ZNF777, SAXO2, TIFAB, CCDC167, GUSB, MYBPHL, CNTN6, TCF7L2, SPX, LRIG2, OR10H1, HOOK3, FDFT1, EFNA2, C11orf86, LRRC57, VAV3, EPHA5, PEAK3, SLC22A7, PYDC1, RNF186, RNF207,
GYPA, RCSD1, FEM1C, ZNF782, TAL1, FOXC1, ZNF346, GALNT16, TUT4, ECEL1, HEXB, ATXN1, BCO2, PCDHGB1, PLA2G6, TRIM45, IFT25, ESRP1, CXCL1, MPEG1, SYT17, ASXL3, CRYBA2, PMAIP1, TLCD3B,
NUDT22, GALR1, FSD1, ATP10B, KRTAP4-6, SEMA4F, MAPK15, ABLIM3, DMPK, GIGYF2, CIDEC, ACTRT3, NEGR1, ASGR1, SH3PXD2A, API5, SHBG, CCDC136, CCKBR, SI, SPAG8, CALHM3, CAVIN3, SERP2, DCUN1D1,
BAAT, CPXM2, ALK, KRTAP10-10, DNAJB11, TP53BP1, SIRT3, C16orf95, FBXO4, GRM4, GNAQ, RHBDL3, SLC4A9, STMP1, PCOLCE2, ENTPD2, CAMK2G, NOS3, CORO1A, DRC9, STK39, ADGRG6, TMEM245, MAP4K1, COL9A3,
SLC22A13, COL16A1, GP2, PCDHB15, NDFIP2, CHGA, VANGL1, MAGEF1, GDAP1L1, ZCCHC3, FEV, PRX, FTHL17, IL20RA, KNCN, DEPP1, GATA6, ZNF579, PRR5L, CNMD, CNPY3, NDUFA3, SLCO5A1, ANKRD40, IL1B,
SPINK7, UBR2, LARP6, CAMKMT, TMEM102, KIF17, DUOX2, RASA3, MGMT, LDLR, TAX1BP1, FXYD5, SLC6A7, GRAMD2A, TJP3, UAP1L1, H2AP, SIPA1, TMCO4, S100A3, DNAH5, SLC4A11, TMC3, TREML2, TAS2R41,
KRT77, CCBE1, DNAJC30, TAS2R43, SPMAP1, ARHGAP8, PTPN5, MOK, KCNK16, CTNNB1, IGFBP4, HS3ST6, DOP1B, H1-4, PTK6, OR5C1, SPAG4, TMEM154, EPDR1, TMBIM1, FASTK, ULK3, IRGQ, DMXL1, BRAF,
BCAS1, RNF17, SELENON, MSS51, TPPP2, MYB, HEXD, MXD3, LRRC26, PPP1R12B, ADPRM, VKORC1L1, CATSPER1, ACTR3C, GPC2, KCNH3, FBXO7, TRIM4, SIGLEC10, TUBAL3, GSTK1, LIPF, ANKEF1, QRICH2, RING1,
ARHGEF33, TKTL1, ITPRIP, CLVS2, ZNF621, TTC7A, ZNF311, PIK3CB, UBAC1, FAM124B, CNTNAP4, CACNA1E, ZNF324, NIPA1, TRIM44, ST3GAL1, GSTCD, DUSP19, OR4C3, IDH1, LCOR, GBX1, ZBTB22, SLC44A2, P2RY12,
NR0B1, KRT222, MYO1E, OR5M11, GAREM1, MAPK1IP1L, PRODH, SP1, FAM78B, CFC1, HSD3B1, GABRR1, CDC25C, NEK8, MLLT10, PDE8A, CHP1, ZMYND19, ITSN1, KLK5, LAD1, KIRREL2, UGT1A1, ABCC11, THBS1,
CNDP2, RHBDD2, MEGF11, MOB2, FKBP10, ZNF33A, CLPSL2, RIN3, LAG3, PML, ABCA7, SEC14L4, LRRC61, KIAA0930, ZNF783, CALCB, KCNN4, MAB21L4, STK40, GDI1, HDGFL2, TRPV5, WFDC8, CHID1, OR2T10,
TMEM231, MTUS2, IRF5, STRC, ZC2HC1A, TP53AIP1, TMEM151B, ERBB2, ADGRL1, RTP5, TP53INP1, FOXN2, CCL16, SETDB2, GLRX2, COMMD4, DDX4, DDX25, CS, RTN3, POMT2, FAM219B, NKD1, TRANK1, ZBTB7B,
GH2, NIPAL1, PRADC1, RPRD1A, SLC25A47, CCDC142, GJB2, GPR20, BCL9L, KBTBD6, SLC45A3, TTC21A, SPEN, ZDBF2, POU2F3, LCE4A, HR, CEL, HFM1, EPHX3, ASNSD1, ABHD14B, C8orf33, NPM3, DISP3,
TBC1D16, HLA-DQA1, MEAK7, ATG16L2, RHOT1, PLEKHA6, DIO3, JAKMIP3, LGALSL, PNRC1, ENAH, SLC6A4, SLIT3, KRTAP19-1, CEACAM19, AFF4, IDS, VWF, TMX1, TMPRSS5, LAGE3, PIP5KL1, TLK1, SYPL2, PRPSAP1,
PLSCR2, PARP12, FBN3, CFAP47, SSH1, SHROOM3, IL17B, VEGFD, LGALS12, GARRE1, MYCL, OSCAR, GRIA1, HSPA12A, BTN1A1, EPB41L5, SDC2, SPNS2, KRT81, SKOR1, FUNDC1, SLC27A4, MIDN, PROX2, HKDC1,
CDC50B, OR2T27, RAG2, RBM47, OAT, LRRC1, ATG3, PHF11, IL10RA, ZMIZ2, ZDHHC9, BCL6B, MLX, ANAPC16, PGAM4, MLNR, GNS, MMP28, RCN1, KRT15, CAMKV, FRK, GRXCR1, SERPINA10, KRTCAP2,
DESI1, CYP2A13, DBNDD1, FBXO47, LMAN2, EHMT1, SLC13A5, MCAM, EGFR, SPMIP5, TMBIM6, TRPC5, LOXL1, FHL5, CCDC170, LCA5L, RAB4A, ZFAND2B, SH2D1A, TRIM2, NT5DC3, NRBP2, PARP6, HTR3E, EHHADH,
CA6, NKAIN4, ARK2N, RAB3C, FASN, G6PC2, CNR2, NNT, EEA1, GRIN3B, ARHGAP28, LCLAT1, COXFA4L3, CST7, ULBP2, RNF170, FXYD6, SLC19A3, STX1A, TSPAN6, SLC6A15, ACBD3, SP9, GPSM3, MRAP,
CLDN7, CMTM6, ZMAT3, PKHD1, ACACA, FAM228A, IRS2, TEX30, PAOX, GLDN, CD6, MEX3D, TMEM43, COX4I2, PRR23B, TMPRSS2, ANPEP, STX17, ATXN3, CLCNKA, IFT81, TTC5, NAP1L1, CYP2W1, GOLGA4,
SAG, HAS3, ITGAL, TM2D2, SOS1, ACAD9, SKI, COL11A2, UBN2, HES1, ARID1B, ZNF41, CAMK2D, REP15, ZNF331, OSGIN2, RIIAD1, LRRC8E, DBI, OR8A1, NCEH1, FRMD6, RAB17, NLGN2, APOC3,
CXCR1, BAZ2B, GALP, CXCL2, ADAD2, UBE4A, KIAA0825, AQP1, KPLCE, HLA-DQB2, PLG, PLEKHN1, CREB3L4, PDCD6, CCDC124, ZNF853, AKR1C2, GPR78, GDF2, FXYD4, ADAMTS19, SEPTIN5, SUSD5, SATB1, RNF212B,
CCM2L, ALOX15, HOXB7, PLEC, SMIM9, MYH7, MDK, GPR137B, GGA3, FGGY, LHX9, SPIDR, PPARD, PRDM2, OTOF, PIGG, EVA1B, TNMD, RP1, SESN2
